PMC6524659 F2
Homo sapiens, Enrichr library PFOCR Pathways 2023

Study: PMC6524659
Set type: genes read from a pathway figure of a published paper
Resource: https://pfocr.wikipathways.org/

Genes (43):
- ADAR (adenosine deaminase RNA specific)
- BAD (BCL2 associated agonist of cell death)
- BAX (BCL2 associated X, apoptosis regulator)
- BID (BH3 interacting domain death agonist)
- CASP3 (caspase 3)
- CASP7 (caspase 7)
- CASP9 (caspase 9)
- CXCL10 (C-X-C motif chemokine ligand 10)
- CXCL11 (C-X-C motif chemokine ligand 11)
- IFI27 (interferon alpha inducible protein 27)
- IFIT1 (interferon induced protein with tetratricopeptide repeats 1)
- IFIT1BL1
- IFIT1BL2
- IFIT2 (interferon induced protein with tetratricopeptide repeats 2)
- IFIT3 (interferon induced protein with tetratricopeptide repeats 3)
- IFIT3B
- IRF1 (interferon regulatory factor 1)
- IRF7 (interferon regulatory factor 7)
- IRF9 (interferon regulatory factor 9)
- ISG15 (ISG15 ubiquitin like modifier)
- JAK1 (Janus kinase 1)
- JAK2 (Janus kinase 2)
- MAVS (mitochondrial antiviral signaling protein)
- MTOR (mechanistic target of rapamycin kinase)
- NLRP3 (NLR family pyrin domain containing 3)
- NOS2 (nitric oxide synthase 2)
- PML (PML nuclear body scaffold)
- RBCK1 (RANBP2-type and C3HC4-type zinc finger containing 1)
- RELB (RELB proto-oncogene, NF-kB subunit)
- RNASEL (ribonuclease L)
- RSAD2 (radical S-adenosyl methionine domain containing 2)
- SP100 (SP100 nuclear body protein)
- STAT2 (signal transducer and activator of transcription 2)
- TLR3 (toll like receptor 3)
- TNF (tumor necrosis factor)
- TNFSF10 (TNF superfamily member 10)
- TRADD (TNFRSF1A associated via death domain)
- TRAF2 (TNF receptor associated factor 2)
- TRIM21 (tripartite motif containing 21)
- TRIM25 (tripartite motif containing 25)
- TSC1 (TSC complex subunit 1)
- TSC2 (TSC complex subunit 2)
- TYK2 (tyrosine kinase 2)
